# Heart-hepatocyte

Organism: Homo sapiens
Source: Enrichr library Tabula Sapiens
Set type: marker genes of a cell type
Resource: https://tabula-sapiens-portal.ds.czbiohub.org/

Genes (100):
- ACTG1 (actin gamma 1)
- APOA1 (apolipoprotein A1)
- APOE (apolipoprotein E)
- ATP5F1E (ATP synthase F1 subunit epsilon)
- EEF1A1 (eukaryotic translation elongation factor 1 alpha 1)
- FAU (FAU ubiquitin like and ribosomal protein S30 fusion)
- FTH1 (ferritin heavy chain 1)
- FTL (ferritin light chain)
- GAPDH (glyceraldehyde-3-phosphate dehydrogenase)
- GSTP1 (glutathione S-transferase pi 1)
- HSP90AA1 (heat shock protein 90 alpha family class A member 1)
- HSP90AB1 (heat shock protein 90 alpha family class B member 1)
- KRT18 (keratin 18)
- KRT8 (keratin 8)
- MDK (midkine)
- MT-ATP6 (mitochondrially encoded ATP synthase 6)
- MT-CO1 (mitochondrially encoded cytochrome c oxidase I)
- MT-CO2 (mitochondrially encoded cytochrome c oxidase II)
- MT-CO3 (mitochondrially encoded cytochrome c oxidase III)
- MT-CYB (mitochondrially encoded cytochrome b)
- MT-ND3 (mitochondrially encoded NADH dehydrogenase 3)
- MT-ND4 (mitochondrially encoded NADH dehydrogenase 4)
- MYL6 (myosin light chain 6)
- NPM1 (nucleophosmin 1)
- PFN1 (profilin 1)
- PPIA (peptidylprolyl isomerase A)
- PTMA (prothymosin alpha)
- RACK1 (receptor for activated C kinase 1)
- RPL10A (ribosomal protein L10a)
- RPL11 (ribosomal protein L11)
- RPL12 (ribosomal protein L12)
- RPL14 (ribosomal protein L14)
- RPL15 (ribosomal protein L15)
- RPL18 (ribosomal protein L18)
- RPL18A (ribosomal protein L18a)
- RPL19 (ribosomal protein L19)
- RPL21 (ribosomal protein L21)
- RPL23A (ribosomal protein L23a)
- RPL26 (ribosomal protein L26)
- RPL27 (ribosomal protein L27)
- RPL27A (ribosomal protein L27a)
- RPL28 (ribosomal protein L28)
- RPL29 (ribosomal protein L29)
- RPL3 (ribosomal protein L3)
- RPL30 (ribosomal protein L30)
- RPL32 (ribosomal protein L32)
- RPL34 (ribosomal protein L34)
- RPL35 (ribosomal protein L35)
- RPL35A (ribosomal protein L35a)
- RPL36 (ribosomal protein L36)
- RPL37 (ribosomal protein L37)
- RPL37A (ribosomal protein L37a)
- RPL38 (ribosomal protein L38)
- RPL39 (ribosomal protein L39)
- RPL41 (ribosomal protein L41)
- RPL5 (ribosomal protein L5)
- RPL6 (ribosomal protein L6)
- RPL7A (ribosomal protein L7a)
- RPL8 (ribosomal protein L8)
- RPL9 (ribosomal protein L9)
- RPLP0 (ribosomal protein lateral stalk subunit P0)
- RPLP1 (ribosomal protein lateral stalk subunit P1)
- RPLP2 (ribosomal protein lateral stalk subunit P2)
- RPS11 (ribosomal protein S11)
- RPS13 (ribosomal protein S13)
- RPS14 (ribosomal protein S14)
- RPS15 (ribosomal protein S15)
- RPS15A (ribosomal protein S15a)
- RPS16 (ribosomal protein S16)
- RPS18 (ribosomal protein S18)
- RPS19 (ribosomal protein S19)
- RPS2 (ribosomal protein S2)
- RPS21 (ribosomal protein S21)
- RPS23 (ribosomal protein S23)
- RPS24 (ribosomal protein S24)
- RPS25 (ribosomal protein S25)
- RPS26 (ribosomal protein S26)
- RPS27 (ribosomal protein S27)
- RPS27A (ribosomal protein S27a)
- RPS28 (ribosomal protein S28)
- RPS29 (ribosomal protein S29)
- RPS3 (ribosomal protein S3)
- RPS3A (ribosomal protein S3A)
- RPS4X (ribosomal protein S4 X-linked)
- RPS5 (ribosomal protein S5)
- RPS6 (ribosomal protein S6)
- RPS7 (ribosomal protein S7)
- RPS8 (ribosomal protein S8)
- RPS9 (ribosomal protein S9)
- RPSA (ribosomal protein SA)
- S100A11 (S100 calcium binding protein A11)
- SERF2 (small EDRK-rich factor 2)
- SERPINA1 (serpin family A member 1)
- SPINK1 (serine peptidase inhibitor Kazal type 1)
- TAGLN (transgelin)
- TMSB10 (thymosin beta 10)
- TMSB4X (thymosin beta 4 X-linked)
- TPM1 (tropomyosin 1)
- TPT1 (tumor protein, translationally-controlled 1)
- UBA52 (ubiquitin A-52 residue ribosomal protein fusion product 1)
